Organism: Homo sapiens
Source: Rat Genome Database disease ontology annotations
Evidence codes: ISO sequence orthology

Genes annotated directly (2):
- IHH (Indian hedgehog signaling molecule): ISO PMID:23992905
- CITED2 (Cbp/p300 interacting transactivator with ED-rich tail 2): ISO PMID:19607804

Disease: Mandibular Fractures
Fractures of the lower jaw.
Identifier: DOID:9005639
Synonyms: Mandibular Fracture
Parent terms: is a Jaw Fractures
